Organism: Homo sapiens
Source: DisGeNET, all sources
Class: Neoplastic Process

Score below 0.1, mostly text-mined (14):
BRCA1, RPE65, UVRAG, TP63, CCN6, CKAP4, CLDN7, FBN1, FGF3, NME1, MAP2K7, HMGA2, IGF2BP2, INTS2

Disease: Metaplastic carcinoma
UMLS: C1266089
